# CGS 19755

Organism: Homo sapiens
Source: Probes & Drugs

Targets (7):
- ALDH1A1 (aldehyde dehydrogenase 1 family member A1): biochemical pActivity 7.15
- ALOX15 (arachidonate 15-lipoxygenase): biochemical pActivity 4.7
- CYP1A2 (cytochrome P450 family 1 subfamily A member 2): biochemical pActivity 4.6
- CYP2C19 (cytochrome P450 family 2 subfamily C member 19): biochemical pActivity 5.1
- KMT2A (lysine methyltransferase 2A): biochemical pActivity 4.4
- MEN1 (menin 1): biochemical pActivity 4.4
- THRB (thyroid hormone receptor beta): biochemical pActivity 4.15
